Organism: Schizosaccharomyces pombe
Source: PomBase single-locus phenotype annotations

Genes whose perturbation gives this phenotype (1):
- blt1 (ubiquitin domain-like protein Blt1): blt1delta (deletion, microscopy) PMID:31276301

Phenotype: normal protein localization to cell division site during mitotic anaphase
A cell phenotype observed in the vegetative growth phase of the life cycle in which the localization of a protein to the site of cell division is normal (i.e. indistinguishable from wild type) during anaphase of mitosis.
Identifier: FYPO:0007181
Synonyms: normal protein localisation to cell division site during mitotic anaphase; normal protein localization to cell division site during anaphase of mitotic cell cycle
Parent terms: is a normal protein localization to cell division site
